Gene set: eradication
Species: Homo sapiens
Database: Harmonizome dataset GeneRIF Biological Term Annotations
Set type: biological term
Association: gene-biological term associations from literature-supported statements describing functions of genes
Measurement: association by literature curation

Genes (49):
- HLA-DQA1 (major histocompatibility complex, class II, DQ alpha 1)
- CXCR3 (C-X-C motif chemokine receptor 3)
- GAST (gastrin)
- GZMM (granzyme M)
- CXCL8 (C-X-C motif chemokine ligand 8)
- MGMT (O-6-methylguanine-DNA methyltransferase)
- IFNL3 (interferon lambda 3)
- IL1B (interleukin 1 beta)
- SHH (sonic hedgehog signaling molecule)
- FCGR2B (Fc gamma receptor IIb)
- HLA-DQB1 (major histocompatibility complex, class II, DQ beta 1)
- PGA3 (pepsinogen A3)
- TFF3 (trefoil factor 3)
- MIR93 (microRNA 93)
- NPM1 (nucleophosmin 1)
- EPCAM (epithelial cell adhesion molecule)
- ABCB1 (ATP binding cassette subfamily B member 1)
- CYP2C19 (cytochrome P450 family 2 subfamily C member 19)
- PGC (progastricsin)
- CCR5 (C-C motif chemokine receptor 5)
- PTGS2 (prostaglandin-endoperoxide synthase 2)
- FN1 (fibronectin 1)
- TNFRSF10B (TNF receptor superfamily member 10b)
- CYSLTR1 (cysteinyl leukotriene receptor 1)
- MMP9 (matrix metallopeptidase 9)
- RIGI (RNA sensor RIG-I)
- TGFA (transforming growth factor alpha)
- RARA (retinoic acid receptor alpha)
- HIF1A (hypoxia inducible factor 1 subunit alpha)
- GHRL (ghrelin and obestatin prepropeptide)
- MIR106B (microRNA 106b)
- CCL20 (C-C motif chemokine ligand 20)
- LTA (lymphotoxin alpha)
- SSTR3 (somatostatin receptor 3)
- TNFSF10 (TNF superfamily member 10)
- CD1D (CD1d molecule)
- ALOX5 (arachidonate 5-lipoxygenase)
- AREG (amphiregulin)
- IL2 (interleukin 2)
- LTB4R (leukotriene B4 receptor)
- BCL10 (BCL10 immune signaling adaptor)
- STAT3 (signal transducer and activator of transcription 3)
- LEP (leptin)
- IL18 (interleukin 18)
- MS4A1 (membrane spanning 4-domains A1)
- CD40 (CD40 molecule)
- PML (PML nuclear body scaffold)
- PTGS1 (prostaglandin-endoperoxide synthase 1)
- CDC42 (cell division cycle 42)
